# early stripe melanocyte differentiation

Organism: Danio rerio
Source: Gene Ontology annotations
Aspect: biological process
Evidence codes: IMP mutant phenotype

The process in which a relatively unspecialized cell acquires the specialized features of an early stripe melanocyte (ESM). In zebrafish, ESMs develop during the first phase (2-3 weeks of development) of the larva to adult transition (2-4 weeks of development).

Genes annotated directly (1):
- dennd5a (DENN domain containing 5A): acts upstream of or within, IMP PMID:34906508

Identifier: GO:0050933
Synonyms: early stripe melanocyte cell differentiation; early stripe melanophore differentiation
Parent terms: is a melanocyte differentiation
